# negative regulation of synaptic vesicle exocytosis

Organism: Macaca mulatta
Source: Gene Ontology annotations
Aspect: biological process
Evidence codes: IBA biological aspect of ancestor

Any process that stops, prevents or reduces the frequency, rate or extent of synaptic vesicle exocytosis.

Genes annotated directly (2):
- RAP1A (RAP1A, member of RAS oncogene family): involved in, IBA
- RAP1B (RAP1B, member of RAS oncogene family): involved in, IBA

Identifier: GO:2000301
Parent terms: is a negative regulation of regulated secretory pathway; is a regulation of synaptic vesicle exocytosis
Regulates: negatively regulates synaptic vesicle exocytosis
